# Xanthomatosis

Organism: Homo sapiens
Source: Human Phenotype Ontology gene annotations

The presence of multiple xanthomas (xanthomata) in the skin. Xanthomas are yellowish, firm, lipid-laden nodules in the skin.

Genes with this phenotype in their diseases (18):
- PCSK9 (proprotein convertase subtilisin/kexin type 9): Homozygous familial hypercholesterolemia (ORPHA:391665, occasional)
- SMPD1 (sphingomyelin phosphodiesterase 1): Niemann-Pick disease type A (OMIM:257200)
- APOA1 (apolipoprotein A1): Apolipoprotein A-I deficiency (ORPHA:425, frequent)
- ABCG5 (ATP binding cassette subfamily G member 5): Homozygous familial hypercholesterolemia (ORPHA:391665, occasional); Sitosterolemia (ORPHA:2882, frequent)
- LDLRAP1 (low density lipoprotein receptor adaptor protein 1): Homozygous familial hypercholesterolemia (ORPHA:391665, occasional)
- APOB (apolipoprotein B): Homozygous familial hypercholesterolemia (ORPHA:391665, occasional)
- NOTCH3 (notch receptor 3): familial partial lipodystrophy type 1 (OMIM:608600)
- APOE (apolipoprotein E): hyperlipoproteinemia type 3 (OMIM:617347)
- KRAS (KRas proto-oncogene, GTPase): Encephalocraniocutaneous lipomatosis (ORPHA:2396, very frequent)
- FGFR1 (fibroblast growth factor receptor 1): Encephalocraniocutaneous lipomatosis (ORPHA:2396, very frequent)
- SLC37A4 (solute carrier family 37 member 4): glycogen storage disease Ib (OMIM:232220); glycogen storage disease Ib (OMIM:232240)
- LDLR (low density lipoprotein receptor): Homozygous familial hypercholesterolemia (ORPHA:391665, occasional)
- ABCG8 (ATP binding cassette subfamily G member 8): Homozygous familial hypercholesterolemia (ORPHA:391665, occasional); Sitosterolemia (ORPHA:2882, frequent)
- PPARG (peroxisome proliferator activated receptor gamma): PPARG-related familial partial lipodystrophy (ORPHA:79083, very frequent)
- CYP27A1 (cytochrome P450 family 27 subfamily A member 1): cerebrotendinous xanthomatosis (OMIM:213700, 1/1)
- LMNA (lamin A/C): Autosomal semi-dominant severe lipodystrophic laminopathy (ORPHA:280365, very frequent); familial partial lipodystrophy, Dunnigan type (OMIM:151660, 4/4); Familial partial lipodystrophy, Köbberling type (ORPHA:79084, frequent); 1 more
- ABCA1 (ATP binding cassette subfamily A member 1): Apolipoprotein A-I deficiency (ORPHA:425, frequent)
- G6PC1 (glucose-6-phosphatase catalytic subunit 1): glycogen storage disease due to glucose-6-phosphatase deficiency type IA (OMIM:232200)

Further genes annotated to more specific terms (22):
PPP1R17 APOC2 STAT3 GHR TNPO3 LMF1 IL12A IL12RB1 TNFSF15 IRF5 NSDHL PDGFRB SPIB LIPC APOA2 TTPA MMEL1 SPRED1 EPHX2 POU2AF1 APOA5 LPL

Identifier: HP:0000991
Synonyms: Xanthomata; Yellow bumps of fatty deposits on skin
Parent terms: is a Localized skin lesion
Child terms with annotated genes: Eruptive xanthomas (4); Atheroeruptive xanthoma (1); Xanthelasma (27); Tendon xanthomatosis (14); Xanthomas of the palmar creases (1); Tuberous xanthoma (4); Verruciform xanthoma (1)
